nucleoside diphosphate phosphatase activity
Gallus gallus, Gene Ontology annotations

Catalysis of the reaction: a nucleoside diphosphate + H2O = a nucleoside monophosphate + phosphate.

Identifier: GO:0017110
Synonyms: nucleoside diphosphatase activity; nucleoside-diphosphatase activity
Parent terms: is a pyrophosphatase activity
Child terms with annotated genes: GDP phosphatase activity (13); CDP phosphatase activity (5); ADP phosphatase activity (8); 8-oxo-dGDP phosphatase activity (2); UDP phosphatase activity (13); IDP phosphatase activity (5)
Aspect: molecular function
Evidence codes: EXP inferred from experiment; IEA electronic annotation; ISS sequence or structural similarity

Genes annotated directly (3):
- ENTPD8 (ectonucleoside triphosphate diphosphohydrolase 8): enables, EXP PMID:11985621; EXP PMID:16101300; IEA
- ENTPD5 (ectonucleoside triphosphate diphosphohydrolase 5): enables, IEA; ISS
- ENTPD2 (ectonucleoside triphosphate diphosphohydrolase 2): enables, IEA; ISS

Genes annotated directly: enables, IEA (7):
- A0A8V0XQY2
- ENTPD4 (ectonucleoside triphosphate diphosphohydrolase 4)
- ENTPD3 (ectonucleoside triphosphate diphosphohydrolase 3)
- ENTPD6 (ectonucleoside triphosphate diphosphohydrolase 6)
- ENTPD1 (ectonucleoside triphosphate diphosphohydrolase 1)
- CANT1 (calcium activated nucleotidase 1)
- NUDT5 (nudix hydrolase 5)

Further genes annotated to more specific terms (8):
- ENTPD8L1 (ectonucleoside triphosphate diphosphohydrolase 8 like 1)
- NUDT15 (nudix hydrolase 15)
- ENTPD7 (ectonucleoside triphosphate diphosphohydrolase 7)
- PGP (phosphoglycolate phosphatase)
- ENTPD8L2 (ectonucleoside triphosphate diphosphohydrolase 8 like 2)
- ENTPD2L (ectonucleoside triphosphate diphosphohydrolase 2 like)
- ALPL (alkaline phosphatase, biomineralization associated)
- SLC25A42 (solute carrier family 25 member 42)
